GO term: muscle cell fate specification
Species: Canis lupus familiaris
Database: Gene Ontology annotations
Description: The process in which a cell becomes capable of differentiating autonomously into a muscle cell in an environment that is neutral with respect to the developmental pathway; upon specification, the cell fate can be reversed.
Identifier: GO:0042694
Parent terms: is a cell fate specification; part of muscle cell fate commitment
Aspect: biological process
Evidence codes: IBA biological aspect of ancestor

Genes annotated directly (1):
- MYL2 (myosin light chain 2): involved in, IBA
